Organism: Mus musculus (genes given as human orthologs)
Source: Harmonizome dataset MPO Gene-Phenotype Associations
Set type: phenotype
Association: gene-phenotype associations from phenotyping studies of knockout mice
Measurement: association by various assays depending on phenotype

Genes (14):
- OTC (ornithine transcarbamylase)
- EGFR (epidermal growth factor receptor)
- CTSV (cathepsin V)
- ASS1 (argininosuccinate synthase 1)
- LBR (lamin B receptor)
- ATF4 (activating transcription factor 4)
- ALX4 (ALX homeobox 4)
- MAP1B (microtubule associated protein 1B)
- EDARADD (EDAR associated via death domain)
- GRHL1 (grainyhead like transcription factor 1)
- SPTA1 (spectrin alpha, erythrocytic 1)
- ACP2 (acid phosphatase 2, lysosomal)
- THRA (thyroid hormone receptor alpha)
- SOX18 (SRY-box transcription factor 18)

Set: delayed hair appearance
late onset of the first appearance of the fur (Mammalian Phenotype Ontology, MP_0000422)
Link: http://www.informatics.jax.org/searches/Phat.cgi?id=MP:0000422
